# FBXO30

Organism: Homo sapiens
Source: miEAA, NPInter mature

microRNAs (13):
- hsa-miR-126-3p
- hsa-miR-1294
- hsa-miR-1304-5p
- hsa-miR-1305
- hsa-miR-155-3p
- hsa-miR-15b-5p
- hsa-miR-1915-3p
- hsa-miR-3192-5p
- hsa-miR-515-3p
- hsa-miR-541-3p
- hsa-miR-614
- hsa-miR-7-1-3p
- hsa-miR-7-2-3p
